Gene set: Idiopathic pulmonary hypertension
Species: Homo sapiens
Database: Enrichr library Rare Diseases AutoRIF ARCHS4 Predictions
Set type: genes associated with a disease
Resource: https://amp.pharm.mssm.edu/geneshot/

Genes (200):
ABCC1 ABCD1 ACP2 ACP5 ADORA2A AMPD3 ANO6 ANPEP ANXA11 APH1A ARHGAP31 ARHGEF10L ARHGEF11 ARHGEF2 ATP13A3 BCL3 C1QA C1QC CAPG CCR5 CD14 CD163 CD68 CD81 CEBPB
CHMP4B CHPF2 CLCN7 CMKLR1 CREG1 CSF1R CTSA CTSB CTSD CTSL CTSZ CXCL16 CXCL3 CYFIP1 CYP27A1 DNM2 DOT1L DRAM1 ECE1 EHD1 EHD4 EMILIN2 ENG EPAS1 FAM20C
FCGRT FLII FLVCR2 FMNL3 FOLR2 FOSL2 FTL FURIN GAA GAK GNAI2 GNS GPR84 GRAMD1A GRINA GRN GSN H6PD HEXB ICAM1 IER3 IFI30 IFNGR2 IL13RA1 IL1RN
INF2 IRAK2 ISY1-RAB43 ITGB5 KHNYN LAMB2 LAMP1 LASP1 LGMN LHFPL2 LILRB4 LILRB5 LMNA LRP1 LRP10 MAFG MAN2B1 MAPKAPK2 METRNL MGAT1 MGAT4B MMP14 MMP19 MMP9 MOB3C
MOGS MSC MVP MYH9 MYO1C MYO9B NAGLU NDST1 NECTIN2 NFKB2 NIBAN2 NID1 NINJ1 NPC2 NR1H3 NUCB1 OGFR OSGIN1 PDGFB PFKFB3 PIM3 PLAUR PLEKHM2 PLEKHO2 PLXNB2
PLXND1 PNPLA6 PPARD PSAP PTPN1 PXDC1 RAB20 RAB35 RAB5C RAB7B RAPGEF1 RELB RIPK1 RNASE1 RNF19B RRBP1 SBNO2 SDF4 SEC61A1 SELENOP SEPTIN9 SIGLEC1 SIRPA SLC12A4 SLC15A3
SLC16A3 SLC2A6 SLC38A10 SLC4A2 SLCO2B1 SNX33 SNX9 SOCS3 SPHK1 SPSB1 SQOR SQSTM1 SRC STAB1 SURF4 SZRD1 TAOK2 TBC1D2B TFE3 TGFBR2 TGOLN2 TICAM1 TJP2 TLN1 TMBIM1
TMEM127 TMEM51 TMEM63B TNFAIP2 TNFRSF1A TNFRSF1B TNIP1 TNS3 TOM1 TPCN1 TPP1 TRIM25 TRIP10 TSPAN4 TTYH3 TYMP UNC93B1 UPF1 USP12 VAC14 VSIG4 WDR1 WDR81 ZC3H12A ZDHHC5
